Cholesteatoma, Congenital
Homo sapiens, Harmonizome dataset DisGeNET Gene-Disease Associations

Link: https://www.disgenet.org/browser/0/1/0/C0395886
Set type: disease
Association: gene-disease associations curated from genetic association studies
Measurement: genetic association by data aggregation from genome-wide association and other genetic association studies

Genes (8):
CKAP4, CTNNB1, ITK, RPE65, SLC22A3, TP53, TP63, UVRAG
